# MTMR3

Organism: Homo sapiens
Source: miEAA, NPInter mature

microRNAs (20):
- hsa-miR-106a-3p
- hsa-miR-106b-3p
- hsa-miR-125b-5p
- hsa-miR-17-3p
- hsa-miR-199a-3p
- hsa-miR-199b-3p
- hsa-miR-208a-3p
- hsa-miR-208b-3p
- hsa-miR-20a-3p
- hsa-miR-20b-3p
- hsa-miR-27b-3p
- hsa-miR-3153
- hsa-miR-324-3p
- hsa-miR-499a-3p
- hsa-miR-519d-3p
- hsa-miR-526b-3p
- hsa-miR-646
- hsa-miR-668-3p
- hsa-miR-877-3p
- hsa-miR-93-3p
